DYRK2 (dual specificity tyrosine phosphorylation regulated kinase 2)
Homo sapiens, KEA3, prePPI library

Content: binding partners predicted by PrePPI

Interacting proteins (631):
AAK1, ABI1, ABL1, ACER2, ACTN1, ACTN2, ACTN4, ACVR1, ACVR1C, ADIPOQ, ADRA1B, AEN, AGAP1, AGL, AGO1, AGO2, AIFM1, AKT1, AKT2, AKT3, ALG1, ANKRD13C, ANKRD49, ANKRD50, APC,
APP, ARAF, ARID1A, ARNT, ARPP19, ARRB2, ASB6, ASF1A, ATF3, ATF4, ATM, ATP1B1, ATP2C1, ATP7A, ATR, ATRIP, ATXN7, AURKA, AXIN1, B3GALT6, B3GAT3, B4GALT7, B4GAT1, BABAM1, BARD1,
BAX, BCAR1, BCL3, BMPR1B, BMPR2, BMX, BPNT2, BRAF, BRCA1, BRCA2, BRCC3, BRIP1, BRSK1, BRSK2, BTK, BTRC, BUB1, C1QTNF2, CAB39, CAMK1, CAMK1D, CAMK1G, CAMK2D, CAMK2G, CAMKK2,
CAND1, CAPZA2, CASP3, CASP8AP2, CCAR1, CCNA1, CCNA2, CCNB1, CCNB3, CCNC, CCND1, CCND2, CCND3, CCNE1, CCNE2, CCNG1, CCNG2, CCNK, CCNO, CCNT1, CCNT2, CCNY, CD28, CD44, CD74,
CDC14B, CDC37, CDIP1, CDK1, CDK10, CDK11A, CDK11B, CDK12, CDK13, CDK16, CDK19, CDK2, CDK3, CDK4, CDK5, CDK5R1, CDK5R2, CDK6, CDK7, CDK8, CDK9, CDKN1A, CDKN1B, CDKN2A, CDKN2C,
CDKN2D, CERCAM, CHEK1, CHEK2, CHSY1, CHUK, CIDEB, CLK1, CLK2, CLK3, CLK4, CMAS, CNPPD1, COG2, COG7, COLGALT1, COLGALT2, COX15, CREB1, CREBBP, CRK, CRKL, CSGALNACT1, CSGALNACT2, CSK,
CSNK1A1, CSNK1D, CSNK1E, CSNK2A1, CSNK2A2, CSNK2A3, CSNK2B, CTNNB1, CTNNBL1, CUL1, CUL2, CUL3, CUL4A, CUL4B, CUL5, DAP3, DAPK1, DAPK2, DAPK3, DAXX, DCAF1, DCAF5, DCAF7, DDB1, DDX3X,
DESI2, DGKI, DGKZ, DHX9, DIABLO, DICER1, DIPK1A, DLST, DNM2, DSE, DTL, DUSP12, DYRK1A, DYRK1B, DYRK2, DYRK3, DYRK4, EEF1E1, EGFR, EIF2AK2, EIF4A3, ELAVL1, EMSY, ENO1, EP300,
EPHA4, EPHB2, EPM2A, ERBB2, ERBB3, ERCC6, ERN1, ERN2, EXT1, EXT2, FBXO31, FBXO6, FEM1B, FEM1C, FOXK1, FOXN3, FOXO1, FSBP, FUT8, FYN, FZR1, G6PC1, GABPB1, GABPB2, GAK,
GALNT1, GAPDHS, GCK, GFPT1, GFPT2, GLYR1, GMDS, GML, GNAS, GNB1, GNB2, GNB3, GNB4, GNB5, GNE, GNMT, GPD1, GRB10, GRB2, GRK2, GRK4, GRK5, GSK3A, GSK3B, GTF2B,
GTSE1, GYG1, GYG2, GYS1, GYS2, H2AX, H2AZ1, H2BC21, H3-4, HDAC1, HDAC2, HDAC3, HDAC4, HIF1A, HINFP, HIPK1, HIPK2, HIPK3, HIPK4, HMGB1, HNRNPU, HS2ST1, HSP90AA1, HSP90AB1, HSPA1L,
HSPA5, HSPA6, HSPA8, HTRA2, HUS1, IFI16, IFNG, IGF1, IKBKB, IKBKE, IKZF1, IL6ST, ILK, ING4, INPPL1, INS, INSR, IRAK1, IRS1, IRS2, ITK, JAK1, JAK2, JMY, KALRN,
KAT5, KATNA1, KIN, KMT2A, KRAS, KSR1, KXD1, LATS1, LATS2, LCK, LEP, LIMK1, LYN, LZTS2, MADD, MAP2K1, MAP2K3, MAP2K6, MAP2K7, MAP3K1, MAP3K10, MAP3K14, MAP3K20, MAP3K3, MAP3K4,
MAP3K5, MAP3K7, MAP4K3, MAPK1, MAPK10, MAPK11, MAPK12, MAPK13, MAPK14, MAPK3, MAPK6, MAPK7, MAPK8, MAPK9, MAPKAPK2, MAPKAPK5, MAPRE1, MAPRE3, MARK2, MAS1, MAT2B, MBD4, MDC1, MDM2, MEN1,
MIB1, MIF, MINK1, MKNK1, MLH1, MLXIPL, MMS19, MORF4L1, MORF4L2, MPHOSPH8, MSH2, MSH6, MTOR, MYC, MYLK, MYO3B, MYO6, NBN, NDUFA9, NDUFAF1, NEDD4L, NEK11, NEK6, NEK9, NKX1-1,
NLK, NONO, NOS2, NOTCH1, NOTCH2, NPM1, NR1I2, OGA, OXSR1, PAK1, PAK2, PAK4, PCBP2, PCDH12, PCMT1, PDGFRB, PDHB, PDPK1, PDX1, PFKFB1, PFKFB2, PGM2L1, PHKA1, PHKA2, PHKB,
PHKG1, PHKG2, PHLDA3, PIK3CA, PIK3R1, PIM3, PIN1, PKIA, PKM, PKN2, PLCG2, PLEK, PLK1, PLK2, PLK3, PLK4, PLS3, PML, PPARGC1A, PPP1CA, PPP1CB, PPP1CC, PPP1R12A, PPP1R12B, PPP1R13B,
PPP1R2, PPP1R2B, PPP1R2P1, PPP1R3A, PPP1R3B, PPP1R3C, PPP1R3D, PPP1R3E, PPP2CA, PPP2CB, PPP2R5A, PPP2R5C, PPP2R5E, PRDM16, PRKAA1, PRKAA2, PRKACA, PRKACB, PRKACG, PRKAG1, PRKAG2, PRKAR1B, PRKAR2A, PRKAR2B, PRKCA,
PRKCB, PRKCD, PRKCE, PRKCH, PRKCI, PRKCQ, PRKD1, PRKD3, PRKG1, PRKX, PRP4K, PRPF6, PSKH2, PSMD10, PTEN, PTGES3, PTK2, PTPA, PTPN11, PYGB, PYGM, RAC1, RAD21, RAD23A, RAD23B,
RAD50, RAD51, RAD54B, RAD9A, RAF1, RASA1, RB1, RB1CC1, RBBP4, RBM38, RBMXL2, RBX1, RFWD3, RHOA, RINT1, RIPK1, RNF7, ROCK1, RPA1, RPL18, RPL27A, RPL4, RPL7, RPL7A, RPLP0,
RPS2, RPS27L, RPS3A, RPS6KA1, RPS6KA2, RPS6KA3, RPS6KA4, RPS6KB1, RPS6KB2, RPS6KC1, RUNX1T1, RYK, SART1, SCYL2, SDHAF3, SEPTIN7, SET, SF3A1, SF3B1, SFN, SFPQ, SH2D1A, SH3GL1, SH3RF1, SHPRH,
SIAH2, SIN3A, SIRT1, SLC25A3, SLC35D1, SLK, SMAD2, SMAD3, SMARCA4, SMC1A, SMC3, SNCA, SORBS1, SOS1, SP100, SQSTM1, SRC, SRPK1, SRPK2, SRPK3, SRSF1, SSBP2, STAT1, STAT3, STAT5B,
STK11, STK17A, STK17B, STK25, STK26, STK3, STK32C, STK35, STK38, STK38L, STK4, SUCLA2, SUCLG2, SUMO1, SUMO2, SYK, TAF1, TAOK1, TENT4A, TERF1, TERF2, TERT, TFAP4, TGFBR1, TGFBR2,
TLK1, TLK2, TNIK, TNKS2, TOPORS, TP53, TP53BP2, TP53I3, TP53RK, TP63, TP73, TPI1, TRAF3, TRAF6, TRIAP1, TRIB3, TRIM28, TRIO, TTN, TUBA1C, TUBB, TUBB4B, UACA, UBE2D1, UBE2D3,
UBE2N, UBE3A, UBR5, UHMK1, UIMC1, ULK2, ULK3, USP10, USP28, USP7, UST, VAV1, VAV2, VAV3, VCP, VRK1, WDR33, WDR62, WDR82, XIAP, XPA, XPNPEP3, YEATS4, YWHAB, YWHAE,
YWHAG, YWHAH, YWHAQ, YWHAZ, YY1, ZBTB9
